# abnormal brain iron level

Organism: Mus musculus
Source: Mouse Genome Informatics, Mammalian Phenotype annotations of single-gene genotypes

any anomaly in the amount of iron present in the brain tissue

Genes whose perturbation gives this phenotype (3):
- Cp (ceruloplasmin): Cp<tm1Samd>/Cp<tm1Samd> PMID:12151537
- Gfap (glial fibrillary acidic protein): Gfap<tm2Mes>/Gfap<+> PMID:17065456
- Hfe (homeostatic iron regulator): Hfe<tm2Sly>/Hfe<tm2Sly> PMID:24439478; Hfe<tm1.1Jrco>/Hfe<tm1.1Jrco> PMID:23429074

Further genes annotated to more specific terms (3):
- Ireb2 (iron responsive element binding protein 2)
- Slc30a10 (solute carrier family 30, member 10)
- Slc40a1 (solute carrier family 40 (iron-regulated transporter), member 1)

Identifier: MP:0008811
Parent terms: is a abnormal iron level; is a abnormal brain morphology
Child terms with annotated genes: increased brain iron level (3); decreased brain iron level (1)
